# ASEL

Organism: Caenorhabditis elegans
Source: Alliance of Genome Resources curated wild-type expression

one member of Amphid neurons, single ciliated endings, probably chemo-sensory; project into ring via commissure from ventral ganglion, make diverse synaptic connections in ring neuropil

Genes expressed here (167):
- aha-1: (Nematoda Life Stage, in situ reporter) PMID:17606643
- alr-1: (L4 larva Ce, in situ reporter) PMID:32814896
- arcp-1: (Nematoda Life Stage, in situ reporter) PMID:31757604
- arrd-4: (Nematoda Life Stage, in situ reporter) PMID:33378642; (Nematoda Life Stage, in situ reporter) PMID:15693946
- C33A12.4: (Nematoda Life Stage, in situ reporter) PMID:15693946
- cank-26: (Nematoda Life Stage, in situ reporter) PMID:15693946
- ceh-100: (L4 larva Ce, expression assay) PMID:32814896
- ceh-21: (L4 larva Ce, in situ reporter) PMID:32814896
- ceh-23: (L4 larva Ce, expression assay) PMID:32814896
- ceh-30: (L4 larva Ce, in situ reporter) PMID:32814896
- ceh-36: (Nematoda Life Stage, in situ reporter) PMID:19641012; (Nematoda Life Stage, in situ reporter) PMID:14536063; 3 more
- ceh-38: (Nematoda Life Stage, in situ reporter) PMID:17606643; (L4 larva Ce, in situ reporter) PMID:32814896
- ceh-39: (L4 larva Ce, in situ reporter) PMID:32814896
- ceh-41: (L4 larva Ce, in situ reporter) PMID:32814896
- ceh-44: (L4 larva Ce, expression assay) PMID:32814896
- ceh-48: (L4 larva Ce, in situ reporter) PMID:32814896
- ceh-54: (L4 larva Ce, in situ reporter) PMID:32814896
- ceh-58: (L4 larva Ce, expression assay) PMID:32814896
- ceh-74: (L4 larva Ce, in situ reporter) PMID:32814896
- ceh-79: (L4 larva Ce, in situ reporter) PMID:32814896
- ceh-82: (L4 larva Ce, in situ reporter) PMID:32814896
- ceh-88: (L4 larva Ce, in situ reporter) PMID:32814896
- ceh-89: (L4 larva Ce, expression assay) PMID:32814896
- che-1 (C2H2-type domain-containing protein;Transcription factor che-1): (Nematoda Life Stage, in situ reporter) PMID:12588839; (Nematoda Life Stage, in situ reporter) PMID:19641012; 1 more
- che-3: (Nematoda Life Stage, in situ reporter) PMID:10790327
- che-6: (Nematoda Life Stage, in situ reporter) PMID:23886944
- che-7: (Nematoda Life Stage, in situ reporter) PMID:31917862
- clc-6: (Nematoda Life Stage, in situ reporter) PMID:15693946
- clh-1: (Nematoda Life Stage, in situ reporter) PMID:33492228
- cng-2: (Nematoda Life Stage, in situ reporter) PMID:23886944
- cng-3: (Nematoda Life Stage, in situ reporter) PMID:15530424; (Nematoda Life Stage, in situ reporter) PMID:23886944; 1 more
- cog-1: (Nematoda Life Stage, in situ reporter) PMID:19189954; (Nematoda Life Stage, in situ reporter) PMID:12482710
- crh-1: (Nematoda Life Stage, in situ reporter) PMID:27720609
- csk-1 (Serine-threonine/tyrosine-protein kinase catalytic domain-containing protein;Tyrosine-protein kinase csk-1): (Nematoda Life Stage, in situ reporter) PMID:12527374
- cup-5: (Nematoda Life Stage, in situ reporter) PMID:17606643
- dac-1 (Dachshund homolog dac-1): (Nematoda Life Stage, in situ reporter) PMID:15620651
- daf-25: (Nematoda Life Stage, in situ reporter) PMID:21124868
- daf-41: (Nematoda Life Stage, in situ reporter) PMID:25830239
- ddn-1: (Nematoda Life Stage, in situ reporter) PMID:29301909
- del-2: (Nematoda Life Stage, in situ reporter) PMID:17606643
- del-3: (Nematoda Life Stage, in situ reporter) PMID:17606643
- del-4: (Nematoda Life Stage, in situ reporter) PMID:17606643; (Nematoda Life Stage, in situ reporter) PMID:29301909
- die-1: (Nematoda Life Stage, in situ reporter) PMID:24361693; (Nematoda Life Stage, in situ reporter) PMID:15306811; 1 more
- dkf-2: (Nematoda Life Stage, in situ reporter) PMID:19671928
- dlc-2: (Nematoda Life Stage, in situ reporter) PMID:21695221
- dmd-9: (L4 larva Ce, expression assay) PMID:36454093
- dop-2: (Nematoda Life Stage, in situ reporter) PMID:33378642
- dop-3: (Nematoda Life Stage, in situ reporter) PMID:17606643
- dop-5 (G-protein coupled receptors family 1 profile domain-containing protein): (Nematoda Life Stage, in situ reporter) PMID:17606643
- dpy-14: (Nematoda Life Stage, in situ reporter) PMID:16496175
- dsc-1: (Nematoda Life Stage, in situ reporter) PMID:19875417; (Nematoda Life Stage, in situ reporter) PMID:16236771; 1 more
- dyf-3: (Nematoda Life Stage, in situ reporter) PMID:15713455
- eat-4: (Nematoda Life Stage, in situ reporter) PMID:33378642; (Nematoda Life Stage, in situ reporter) PMID:24243022
- efn-2: (Nematoda Life Stage, in situ reporter) PMID:23979582
- egl-2: (Nematoda Life Stage, in situ reporter) PMID:10559392
- egl-4: (Nematoda Life Stage, in situ reporter) PMID:12571101
- elpc-1: (Nematoda Life Stage, in situ reporter) PMID:19593383
- elpc-3: (Nematoda Life Stage, in situ reporter) PMID:19593383
- eppl-1: (Nematoda Life Stage, in situ reporter) PMID:29301909
- fkh-8: (Nematoda Life Stage, in situ reporter) PMID:17606643
- flp-13: (Nematoda Life Stage, in situ reporter) PMID:15236235; (Nematoda Life Stage, in situ reporter) PMID:17606643; 1 more
- flp-20: (Nematoda Life Stage, in situ reporter) PMID:33378642; (Nematoda Life Stage, in situ reporter) PMID:16099833; 2 more
- flp-21: (Nematoda Life Stage, in situ reporter) PMID:15236235; (Nematoda Life Stage, in situ reporter) PMID:14555955
- flp-25 (FMRF-Like Peptide): (Nematoda Life Stage, in situ reporter) PMID:17606643
- flp-4: (Nematoda Life Stage, in situ reporter) PMID:15236235; (Nematoda Life Stage, in situ reporter) PMID:16099833
- flp-5: (Nematoda Life Stage, in situ reporter) PMID:10612695; (Nematoda Life Stage, in situ reporter) PMID:15236235; 1 more
- flp-6: (Nematoda Life Stage, in situ reporter) PMID:10612695; (Nematoda Life Stage, in situ reporter) PMID:12952888; 2 more
- flp-8: (Nematoda Life Stage, in situ reporter) PMID:10612695
- gcy-12: (Nematoda Life Stage, in situ reporter) PMID:26434723
- gcy-14: (Nematoda Life Stage, in situ reporter) PMID:16547101; (Nematoda Life Stage, in situ reporter) PMID:23664973
- gcy-19: (Nematoda Life Stage, in situ reporter) PMID:16547101
- gcy-20: (Nematoda Life Stage, in situ reporter) PMID:16547101
- gcy-29: (Nematoda Life Stage, in situ reporter) PMID:16547101; (Nematoda Life Stage, in situ reporter) PMID:15620651
- gcy-6: (Nematoda Life Stage, in situ reporter) PMID:9096403
- gcy-7: (Nematoda Life Stage, in situ reporter) PMID:9096403; (Nematoda Life Stage, in situ reporter) PMID:17141609
- gpa-3: (Nematoda Life Stage, in situ reporter) PMID:9055081; (Nematoda Life Stage, in situ reporter) PMID:33378642
- gpc-1: (Nematoda Life Stage, in situ reporter) PMID:33378642
- H03A11.2: (Nematoda Life Stage, in situ reporter) PMID:17606643
- hen-1: (Nematoda Life Stage, immunohistochemistry) PMID:12062106
- hlh-10: (Nematoda Life Stage, in situ reporter) PMID:17606643
- hlh-14: (Nematoda Life Stage, in situ reporter) PMID:21698137
- ins-1 (Insulin-like peptide INSL5): (Nematoda Life Stage, in situ reporter) PMID:17079685; (Nematoda Life Stage, in situ reporter) PMID:16950159
- ins-22: (Nematoda Life Stage, in situ reporter) PMID:19875417; (Nematoda Life Stage, in situ reporter) PMID:17606643
- ins-26: (Nematoda Life Stage, in situ reporter) PMID:19875417; (Nematoda Life Stage, in situ reporter) PMID:25128585
- ins-32: (Nematoda Life Stage, in situ reporter) PMID:19875417
- ins-35: (Nematoda Life Stage, in situ reporter) PMID:25128585
- ins-39 (INSulin related): (Nematoda Life Stage, expression assay) PMID:38769103
- jbts-14: (Nematoda Life Stage, in situ reporter) PMID:15693946
- K07C11.10: (Nematoda Life Stage, in situ reporter) PMID:15693946
- kvs-1: (Nematoda Life Stage, in situ reporter) PMID:12533541
- lim-6: (L4 larva Ce, in situ reporter) PMID:32814896; (Nematoda Life Stage, in situ reporter) PMID:12952888; 1 more
- lin-41: (Nematoda Life Stage, expression assay) PMID:35622497
- lsy-2: (Nematoda Life Stage, in situ reporter) PMID:16291785
- lsy-27: (Nematoda Life Stage, in situ reporter) PMID:21555395
- lsy-6: (Nematoda Life Stage, in situ reporter) PMID:14685240; (Nematoda Life Stage, in situ reporter) PMID:19641012; 1 more
- mapk-15: (Nematoda Life Stage, in situ reporter) PMID:29301909; (Nematoda Life Stage, in situ reporter) PMID:28745435
- mgl-3: (Nematoda Life Stage, in situ reporter) PMID:33378642; (Nematoda Life Stage, in situ reporter) PMID:18680713
- mir-124: (Nematoda Life Stage, in situ reporter) PMID:20176573
- mir-1821: (Nematoda Life Stage, in situ reporter) PMID:29481550
- mir-273 (ncRNA): (Nematoda Life Stage, in situ reporter) PMID:16099833
- mir-791: (adult Ce, in situ reporter) PMID:27688400; (embryo Ce, in situ reporter) PMID:27688400; 1 more
- mir-793: (Nematoda Life Stage, in situ reporter) PMID:29481550
- mps-1: (Nematoda Life Stage, in situ reporter) PMID:12533541
- ncr-1: (Nematoda Life Stage, in situ reporter) PMID:15509773
- ncs-1: (Nematoda Life Stage, in situ reporter) PMID:11343658; (Nematoda Life Stage, in situ reporter) PMID:28143932
- ncx-4: (Nematoda Life Stage, in situ reporter) PMID:23893482
- nhr-253: (Nematoda Life Stage, in situ reporter) PMID:17606643
- nhr-36: (Nematoda Life Stage, in situ reporter) PMID:15620651
- nhr-50: (Nematoda Life Stage, in situ reporter) PMID:17606643
- nhr-67: (Nematoda Life Stage, in situ reporter) PMID:19641012
- nlp-14: (Nematoda Life Stage, in situ reporter) PMID:23577128; (Nematoda Life Stage, in situ reporter) PMID:11717458
- nlp-3: (Nematoda Life Stage, in situ reporter) PMID:30677018; (Nematoda Life Stage, in situ reporter) PMID:11717458
- nlp-60: (Nematoda Life Stage, in situ reporter) PMID:19875417
- nlp-7: (Nematoda Life Stage, in situ reporter) PMID:15620651; (Nematoda Life Stage, in situ reporter) PMID:11717458
- nphp-1 (Nephrocystin-1-like protein): (Nematoda Life Stage, in situ reporter) PMID:15693946
- nphp-4: (Nematoda Life Stage, in situ reporter) PMID:15693946
- npr-1: (Nematoda Life Stage, in situ reporter) PMID:28143932; (Nematoda Life Stage, in situ reporter) PMID:12410311; 1 more
- npr-15: (Nematoda Life Stage, in situ reporter) PMID:22124329
- npr-5: (Nematoda Life Stage, in situ reporter) PMID:19356718
- nssp-63: (Nematoda Life Stage, in situ reporter) PMID:17606643
- nsy-7: (Nematoda Life Stage, in situ reporter) PMID:19204119
- ntr-1: (Nematoda Life Stage, in situ reporter) PMID:23112336
- osg-1: (Nematoda Life Stage, in situ reporter) PMID:25527286
- osm-3: (Nematoda Life Stage, in situ reporter) PMID:7714894
- osm-6: (Nematoda Life Stage, in situ reporter) PMID:19641012; (Nematoda Life Stage, in situ reporter) PMID:9475731
- osm-9: (Nematoda Life Stage, in situ reporter) PMID:9334401
- pcrg-1: (Nematoda Life Stage, in situ reporter) PMID:27193298
- pitp-1: (Nematoda Life Stage, in situ reporter) PMID:21502506
- pkc-1: (Nematoda Life Stage, in situ reporter) PMID:15920475
- plc-1: (Nematoda Life Stage, in situ reporter) PMID:23887678
- pnc-1 (nicotinamidase): (Nematoda Life Stage, in situ reporter) PMID:24753121
- ptb-1: (Nematoda Life Stage, in situ reporter) PMID:27198602
- ptp-3: (Nematoda Life Stage, in situ reporter) PMID:30117807
- R102.2: (Nematoda Life Stage, in situ reporter) PMID:17606643
- sax-7: (Nematoda Life Stage, in situ reporter) PMID:30117807
- slo-2: (Nematoda Life Stage, in situ reporter) PMID:17606643
- spin-3: (Nematoda Life Stage, in situ reporter) PMID:28108553
- sprr-2: (Nematoda Life Stage, in situ reporter) PMID:30779740
- srab-14: (Nematoda Life Stage, in situ reporter) PMID:17606643
- src-1: (Nematoda Life Stage, in situ reporter) PMID:12527374
- srd-33: (Nematoda Life Stage, in situ reporter) PMID:17606643
- srg-30: (Nematoda Life Stage, in situ reporter) PMID:17606643
- srh-142: (Nematoda Life Stage, in situ reporter) PMID:29293491
- srh-74: (Nematoda Life Stage, in situ reporter) PMID:28108553
- srx-76: (Nematoda Life Stage, in situ reporter) PMID:17606643
- sul-2: (Nematoda Life Stage, in situ reporter) PMID:33397961
- syd-9: (Nematoda Life Stage, in situ reporter) PMID:17606643
- tax-2: (Nematoda Life Stage, in situ reporter) PMID:8893026; (Nematoda Life Stage, in situ reporter) PMID:33378642
- tax-4 (Cyclic nucleotide-gated channel): (Nematoda Life Stage, in situ reporter) PMID:8893027
- tax-6: (Nematoda Life Stage, in situ reporter) PMID:11879652
- tba-9: (Nematoda Life Stage, in situ reporter) PMID:20421600
- tbb-4: (Nematoda Life Stage, in situ reporter) PMID:20421600
- tmc-1: (Nematoda Life Stage, in situ reporter) PMID:23364694
- trak-1 (HAP1 N-terminal domain-containing protein): (Nematoda Life Stage, in situ reporter) PMID:18592415
- trpa-2: (Nematoda Life Stage, in situ reporter) PMID:17606643
- trx-2: (Nematoda Life Stage, in situ reporter) PMID:22220943
- ttx-7: (Nematoda Life Stage, in situ reporter) PMID:17158747
- tyra-2: (Nematoda Life Stage, in situ reporter) PMID:31320626; (Nematoda Life Stage, in situ reporter) PMID:15953361
- ugt-56 (Putative UDP-glucuronosyltransferase ugt-56): (Nematoda Life Stage, in situ reporter) PMID:19875417
- unc-36: (Nematoda Life Stage, in situ reporter) PMID:16838374
- unc-37: (Nematoda Life Stage, in situ reporter) PMID:12952888
- unc-47: (Nematoda Life Stage, in situ reporter) PMID:27740909
- unc-5: (Nematoda Life Stage, in situ reporter) PMID:10631179
- Y55D5A.1: (Nematoda Life Stage, in situ reporter) PMID:15693946
- zig-1: (Nematoda Life Stage, in situ reporter) PMID:17606643
- ZK856.14: (Nematoda Life Stage, in situ reporter) PMID:17606643
- ztf-3: (Nematoda Life Stage, in situ reporter) PMID:17606643

Identifier: WBbt:0003904
Parent terms: is a lateral ganglion left neuron; is a ASE; is a head neuron; is a embryonic cell; part of amphid left sensillum
